Organism: Homo sapiens
Source: Alliance of Genome Resources disease annotations
Evidence codes: IAGP association of genotype and phenotype

Associated genes (1):
- MEGF10 (multiple EGF like domains 10): implicated, IAGP

Disease: congenital myopathy 10B
A congenital myopathy that is characterized by infantile- or childhood-onset myopathy, areflexia, dysphagia, and respiratory distress that usually requires nocturnal ventilation and that has material basis in homozygous or compound heterozygous mutation in the MEGF10 gene on chromosome 5q23. Biallelic mutation in the MEGF10 gene also causes a more severe congenital myopathy with overlapping features.
Identifier: DOID:0081345
Synonyms: CMYO10B; CMYP10B; congenital myopathy 10B, mild variant; myopathy, areflexia, respiratory distress, and dysphagia, early-onset, mild variant
Parent terms: is a autosomal recessive disease; is a congenital myopathy
